Relations of Homo sapiens TEX30 in curated interaction databases, through Pathway Commons

TEX30 interacts with PREPL (BioGRID) [PMID 33961781]; SHTN1 (BioGRID) [PMID 33961781].